# lipopolysaccharide catabolic process

Organism: Mus musculus
Source: Gene Ontology annotations
Aspect: biological process
Evidence codes: IBA biological aspect of ancestor; IEA electronic annotation; ISO sequence orthology; ISS sequence or structural similarity

The chemical reactions and pathways resulting in the breakdown of lipopolysaccharides, any of a group of related, structurally complex components of the outer membrane of Gram-negative bacteria.

Genes annotated directly (1):
- Aoah (acyloxyacyl hydrolase): involved in, ISS; IBA; IEA; ISO

Identifier: GO:0009104
Synonyms: lipopolysaccharide breakdown; lipopolysaccharide catabolism; lipopolysaccharide degradation; LPS catabolic process
Parent terms: is a lipopolysaccharide metabolic process; is a macromolecule catabolic process; is a lipid catabolic process; is a carbohydrate derivative catabolic process
